Organism: Drosophila melanogaster
Source: Gene Ontology annotations
Aspect: biological process
Evidence codes: IEA electronic annotation

Genes annotated directly (3):
- CG14694 (uncharacterized protein): involved in, IEA
- CG17036 (uncharacterized protein): involved in, IEA
- CG6574 (uncharacterized protein): involved in, IEA

Further genes annotated to more specific terms (3):
- CG6293 (uncharacterized protein)
- Tpc1 (Thiamine pyrophosphate carrier protein 1)
- Tpc2 (Thiamine pyrophosphate carrier protein 2)

GO term: vitamin transmembrane transport
The process in which a vitamin is transported across a membrane. A vitamin is one of a number of unrelated organic substances that occur in many foods in small amounts and that are necessary in trace amounts for the normal metabolic functioning of the body.
Identifier: GO:0035461
Synonyms: vitamin membrane transport
Parent terms: is a vitamin transport; is a transmembrane transport
Child terms with annotated genes: L-ascorbic acid transmembrane transport (1); thiamine transmembrane transport (4)
